Organism: Homo sapiens
Source: Harmonizome dataset GeneRIF Biological Term Annotations
Set type: biological term
Association: gene-biological term associations from literature-supported statements describing functions of genes
Measurement: association by literature curation

Genes (28):
OPA3 MVK UMPS FH MMADHC SERAC1 D2HGDH GLYCTK ASL CLPB IDH2 SUCLA2 HMGCL ACSF3 GCDH DHTKD1 SLC25A1 MMAA MMAB ALDH5A1 ALDH6A1 ETFDH MMUT MMACHC ETHE1
AUH MCEE L2HGDH

Gene set: aciduria
Ecretion of urine with an acid pH. (Human Phenotype Ontology, HP_0012072)
